acrodermatitis
Rattus norvegicus, Rat Genome Database disease ontology annotations

A dermatitis that selectively affects the hands and feet.

Identifier: DOID:2722
Synonyms: acrodermatitides; Acrodermatitis Papulosa Infantum; Acropapulo Vesicular Syndrome; acropapulo-vesicular syndromes; childhood papular acrodermatitides; Childhood Papular Acrodermatitis
Parent terms: is a dermatitis; is a Skin Abnormalities
Child terms with annotated genes: acrodermatitis enteropathica (1)
Evidence codes: ISO sequence orthology

Genes annotated directly (5):
- Mkln1 (muskelin 1): ISO from OMIA PMID:10563006
- Ccl20 (C-C motif chemokine ligand 20): ISO PMID:17606602
- Itpr3 (inositol 1,4,5-trisphosphate receptor, type 3): ISO from CTD PMID:27258892
- Slc39a4 (solute carrier family 39 member 4): ISO from CTD PMID:16714095
- Psmb9 (proteasome 20S subunit beta 9): ISO from CTD PMID:27258892
